ZNF14 (zinc finger protein 14)
Homo sapiens, ChEA3 tissue library, breast

Content: genes co-expressed with the factor in samples of this tissue

Co-expressed genes (300):
ZNF564, ZNF845, ZNF443, KLHL28, ZNF627, C2orf69, ZNF572, STYX, ARAP2, ZNF433, ZFP1, ZNF624, SAMD15, ZNF254, DDX6, RPS6KB1, BCAS2, APPBP2, ZNF350, MED13, ZNF12, ZNF267, RNF139, RBAK, TLK2,
ANKRD18EP, SIKE1, HENMT1, KIAA1958, TUBD1, DTWD2, DCP2, NBEA, HBP1, GDAP2, INTS2, ATAD2B, SPOPL, ZNF669, PRELID3B, USP3, NRAS, TOGARAM1, RCOR1, ZNF616, ZNF184, PPP1R15B, ASTE1, HNRNPLL, GPBP1,
USP37, DHX40, WDR20, TRIQK, ZNF551, EPB41L5, GNA13, CNOT4, IPO5P1, BRIP1, TRIM37, BRWD1, ZNF761, CSDE1, ZNF816, ZBTB11, METTL14, BAGE2, HEATR6, ZNF277, TRPM7, PPM1D, COQ10B, GABPB1, NMD3,
ZNF410, SIX4, GSKIP, ZBTB24, ZNF75D, ZNF468, ZNF28, ZNF217, SPTSSB, CCNT1, COIL, TENT4B, ZNF253, SLC35F5, ZNF654, RP11-420H19.3, EXOC6, SOCS4, AC104306.1, PPP1R2, CEP15, USP32, RP11-382A20.3, DPY19L4, RAB22A,
MAP3K2, METTL6, TADA1, ZNF140, ZNF138, NCOA3, ZNF510, RP11-51L5.3, PARD6B, NBN, RP6-191P20.3, MREG, ID2, CHCHD3P1, STX17, RALGAPA1, SRBD1, ZBTB1, MPHOSPH9, CPLX4, RANBP17, ZNF681, HIPK1, PDIK1L, SYDE2,
OR10T2, ARID2, INPP4B, WDR5B, TYW2, ZNF708, RLF, C2orf15, ZNF484, R3HCC1L, ZBTB6, CAND1, SP3, TOP2B, AP4B1, ZNF148, ZNF525, ZNF280C, ZNF799, ZDHHC20, ERCC6L2, TPTE, C3orf38, RP11-218D6.3, AP4E1,
TRAPPC13, VN1R3, YPEL2, KBTBD2, GAPVD1, MALRD1, PLEKHF2, PSMD6, B3GALNT1, SKA2, DNAAF2, REXO1L10P, SLC38A1, CPEB3, LNX2, CLTC, SLC9A2, SEPTIN7P8, SYTL2, NOL11, SPICE1, ZNF420, PTPN4, ABHD17B, GPHRB,
STAG1, TAF7, TATDN1, CHD6, TBK1, RAB21, PDS5B, HNRNPA1P23, ERGIC2, PAWR, SMAP2, DDX43, CSTF1, FANCM, PPP6R3, PEX13, RP3-382I10.7, XIAP, UTP23, FAM217B, TMEM184C, ST8SIA4, ZFP62, MGA, JMY,
ASB7, MIER3, TMED8, MPZL3, ACBD5, ZMYM2, MAP10, FAM106DP, SPPL2A, PHLPP2, DMRTA1, BRCA2, MB21D2, RP11-296O14.1, DNAJB14, DPH6, PPP4R2, CCSER1, CTCF, CDC40, CFAP206, RBM27, YTHDC1, SACK1B, TRMO,
EAPP, SAGE1, CCDC117, NANP, ZFP90, USPL1, SCAF8, SMG8, TCF24, RP11-486A14.1, MYLIP, WDR89, ALG10, LIN54, LRIF1, DMXL2, PHB1P12, BMPR1A, ZYG11A, MAP4K3, TTC8, SMG1P2, G2E3, KICS2, MATR3,
EIF4B, ZFYVE16, ZNF823, ZMYM5, MED6, OXNAD1, PPAT, ZBTB33, ZNF124, DCDC2, THOC7, TPI1P2, BAG5, NSMCE2, RP11-556O9.4, PSPC1, POTEB, PPP1R3D, UBE4A, HMGN1, CEP164P1, RP5-1163L11.2, KB-1562D12.2, PPP2R5C, HOXD10,
KLRB1, SLC35A1, RP11-25I15.1, FBXO45, NRCAM, COX16, LSM11, WAPL, LMBR1, PCF11, ATMIN, ISOC1, RP11-1348G14.1, RNGTT, ADAM30, UBR5, SIRT1, PFDN4, TYW5, SMG1P4, KDM5B, CCDC170, PPM1A, RAD51C, RP11-266L9.4
